# CELGOSIVIR

Organism: Homo sapiens
Source: DGIdb

Targets (4):
- GAA (alpha glucosidase): inhibitor; ChEMBL
- MGAM (maltase-glucoamylase): inhibitor; ChEMBL, TTD
- MGAM2 (maltase-glucoamylase 2 (putative)): inhibitor; ChEMBL
- SI (sucrase-isomaltase): inhibitor; ChEMBL
